USP14 (Homo sapiens): relations recorded in curated interaction databases

USP14 interacts with ACLY (BioGRID) [PMID 35831314]; ACTB (BioGRID) [PMID 30425250]; ACTBL2 (BioGRID) [PMID 30425250]; ACTC1 (BioGRID) [PMID 30425250]; ACTG1 (BioGRID) [PMID 30425250]; ACTN1 (BioGRID) [PMID 30425250]; ACTN4 (BioGRID) [PMID 30425250]; ACTR3 (BioGRID) [PMID 30425250]; ADRM1 (IntAct/BioGRID) [PMID 19615732, 27114451, 29581427, 30425250, 31901637]; ADSL (BioGRID) [PMID 30425250]; AGO2 (BioGRID) [PMID 36528617]; AGR2 (BioGRID) [PMID 30575818]; AHNAK (IntAct/BioGRID) [PMID 28514442]; AHNAK2 (IntAct/BioGRID) [PMID 28514442]; AICDA (BioGRID) [PMID 34983926]; AIMP1 (BioGRID) [PMID 30425250]; AIMP2 (BioGRID) [PMID 30425250]; AR (BioGRID) [PMID 28151478, 29353883, 33277366, 34548474, 34759344]; ARCN1 (BioGRID) [PMID 30425250]; ARFIP1 (BioGRID) [PMID 26344197]; ARHGAP24 (BioGRID) [PMID 36168627]; ARL8B (BioGRID) [PMID 30425250]; ARPC1A (BioGRID) [PMID 30425250]; ARPC1B (BioGRID) [PMID 30425250]; ARPC2 (BioGRID) [PMID 30425250].
USP14 interacts with ARPC3 (BioGRID) [PMID 30425250]; ARPC4 (BioGRID) [PMID 30425250]; ATAD3A (BioGRID) [PMID 30425250]; ATF2 (BioGRID) [PMID 31964530]; ATP5MG (BioGRID) [PMID 30425250]; ATP5MK (BioGRID) [PMID 30425250]; AURKB (BioGRID) [PMID 28662510, 30425250]; BANF1 (BioGRID) [PMID 30425250]; BCL2L1 (BioGRID) [PMID 25429837, 26710889]; BCL6 (BioGRID) [PMID 32033748]; BECN1 (BioGRID) [PMID 29326710, 31272261]; BRD4 (BioGRID) [PMID 32416067]; BSG (BioGRID) [PMID 30425250]; CAPRIN1 (BioGRID) [PMID 30425250]; CAPZA1 (BioGRID) [PMID 30425250]; CAPZA2 (BioGRID) [PMID 30425250]; CAPZB (BioGRID) [PMID 30425250]; CBX3 (BioGRID) [PMID 30425250]; CBX5 (BioGRID) [PMID 30425250]; CCDC124 (BioGRID) [PMID 30425250]; CCDC22 (BioGRID) [PMID 26344197]; CCDC86 (BioGRID) [PMID 30425250]; CCDC92 (BioGRID) [PMID 30425250]; CCNB1 (BioGRID) [PMID 27074503, 31474315]; CCNF (BioGRID) [PMID 36114006].
USP14 interacts with CCT2 (BioGRID) [PMID 30425250]; CCT4 (BioGRID) [PMID 30425250]; CCT5 (BioGRID) [PMID 30425250]; CCT8 (BioGRID) [PMID 30425250]; CDC123 (BioGRID) [PMID 30425250]; CDK1 (BioGRID) [PMID 30425250]; CFL1 (BioGRID) [PMID 30425250]; CFL2 (BioGRID) [PMID 30425250]; CFTR (IntAct) [PMID 31324722, 36012204]; CGN (BioGRID) [PMID 30425250]; CHMP7 (BioGRID) [PMID 26344197]; CHP1 (BioGRID) [PMID 30425250]; CMBL (BioGRID) [PMID 30425250]; CNDP2 (BioGRID) [PMID 22863883]; CNOT1 (BioGRID) [PMID 30425250]; CNTN1 (IntAct/BioGRID) [PMID 28514442, 33961781]; COPA (BioGRID) [PMID 30425250]; COPB2 (BioGRID) [PMID 30425250]; COPS5 (IntAct/BioGRID) [PMID 18230642, 18624398, 31950832]; CORO1A (BioGRID) [PMID 30425250]; CORO1B (BioGRID) [PMID 30425250]; CREBBP (BioGRID) [PMID 28611184, 31594848]; CXCR4 (BioGRID) [PMID 19106094]; DARS1 (BioGRID) [PMID 30425250]; DDB1 (BioGRID) [PMID 30425250].
USP14 interacts with DDI2 (BioGRID) [PMID 27114451]; DDX17 (BioGRID) [PMID 30425250]; DDX21 (BioGRID) [PMID 30425250]; DDX39A (BioGRID) [PMID 30425250]; DDX3X (BioGRID) [PMID 30425250]; DDX5 (BioGRID) [PMID 30425250]; DDX6 (BioGRID) [PMID 30425250]; DEK (BioGRID) [PMID 30425250]; DERL1 (BioGRID) [PMID 28137758]; DHX15 (BioGRID) [PMID 30425250]; DHX9 (BioGRID) [PMID 30425250]; DIMT1 (BioGRID) [PMID 30425250]; DNAJA1 (BioGRID) [PMID 30425250]; DNAJA3 (BioGRID) [PMID 30425250]; DNAJC7 (BioGRID) [PMID 30425250]; DNAJC9 (BioGRID) [PMID 30425250]; DOCK7 (BioGRID) [PMID 30425250]; DSG2 (BioGRID) [PMID 30425250]; DSP (BioGRID) [PMID 30425250]; DYNC1H1 (BioGRID) [PMID 30425250]; E2F4 (BioGRID) [PMID 35253629]; ECHS1 (BioGRID) [PMID 22863883, 31740976]; EEF1A2 (BioGRID) [PMID 30425250]; EEF1D (BioGRID) [PMID 30425250]; EFHD1 (BioGRID) [PMID 30425250].
USP14 interacts with EFHD2 (BioGRID) [PMID 30425250]; EFTUD2 (BioGRID) [PMID 30425250]; EIF2S1 (BioGRID) [PMID 30425250]; EIF2S2 (BioGRID) [PMID 30425250]; EIF3C (BioGRID) [PMID 30425250]; EIF3F (BioGRID) [PMID 30425250]; EIF3M (BioGRID) [PMID 30425250]; EIF5B (BioGRID) [PMID 30425250]; ELAVL1 (BioGRID) [PMID 30425250]; EPB41L2 (BioGRID) [PMID 30425250]; ERN1 (BioGRID) [PMID 19135427, 24951540]; ESR1 (BioGRID) [PMID 36423684]; EXOSC10 (BioGRID) [PMID 30425250]; FANCC (BioGRID) [PMID 14499622]; FARSA (BioGRID) [PMID 30425250]; FASN (BioGRID) [PMID 30425250]; FCER1G (IntAct) [PMID 31585087]; FERMT1 (BioGRID) [PMID 35831314]; FLNA (BioGRID) [PMID 30425250]; FLNB (BioGRID) [PMID 30425250]; FLNC (BioGRID) [PMID 30425250]; FLOT2 (BioGRID) [PMID 30425250]; FMR1 (BioGRID) [PMID 30425250]; FOXN2 (IntAct) [PMID 31585087]; FXR1 (BioGRID) [PMID 30425250].
USP14 interacts with G3BP1 (BioGRID) [PMID 30425250]; G3BP2 (BioGRID) [PMID 30425250]; GABARAP (BioGRID) [PMID 31901637]; GABBR1 (BioGRID) [PMID 26817839]; GAPDH (BioGRID) [PMID 30425250]; GARS1 (BioGRID) [PMID 30425250]; GBF1 (BioGRID) [PMID 31519766]; GFM1 (BioGRID) [PMID 30425250]; GMPS (BioGRID) [PMID 30425250]; GNA11 (BioGRID) [PMID 30425250]; GNB1 (BioGRID) [PMID 30425250]; GNB4 (BioGRID) [PMID 30425250]; GNG12 (BioGRID) [PMID 30425250]; GNL2 (BioGRID) [PMID 30425250]; GNL3 (BioGRID) [PMID 30425250]; GRHPR (BioGRID) [PMID 30425250]; GRWD1 (BioGRID) [PMID 30425250]; GSS (BioGRID) [PMID 22863883]; GTF2I (BioGRID) [PMID 30425250]; H1-2 (BioGRID) [PMID 30425250]; H1-3 (BioGRID) [PMID 30425250]; H1-4 (BioGRID) [PMID 30425250]; H2AX (BioGRID) [PMID 30425250]; H2AZ1 (BioGRID) [PMID 30425250]; H2BC17 (BioGRID) [PMID 30425250].
USP14 interacts with H4C1 (BioGRID) [PMID 30425250]; H4C11 (BioGRID) [PMID 30425250]; H4C12 (BioGRID) [PMID 30425250]; H4C13 (BioGRID) [PMID 30425250]; H4C14 (BioGRID) [PMID 30425250]; H4C15 (BioGRID) [PMID 30425250]; H4C16 (BioGRID) [PMID 30425250]; H4C2 (BioGRID) [PMID 30425250]; H4C3 (BioGRID) [PMID 30425250]; H4C4 (BioGRID) [PMID 30425250]; H4C5 (BioGRID) [PMID 30425250]; H4C6 (BioGRID) [PMID 30425250]; H4C8 (BioGRID) [PMID 30425250]; H4C9 (BioGRID) [PMID 30425250]; HACD3 (BioGRID) [PMID 30425250]; HAT1 (BioGRID) [PMID 30425250]; HCK (BioGRID) [PMID 30425250]; HDGFL2 (BioGRID) [PMID 30425250]; HDLBP (BioGRID) [PMID 30425250]; HK1 (BioGRID) [PMID 30425250]; HLA-B (IntAct) [PMID 17353931]; HMGB2 (BioGRID) [PMID 30425250]; HMGN2 (BioGRID) [PMID 30425250]; HMGN4 (BioGRID) [PMID 30425250]; HNRNPA0 (BioGRID) [PMID 30425250].
USP14 interacts with HNRNPA3 (BioGRID) [PMID 30425250]; HNRNPD (BioGRID) [PMID 30425250]; HNRNPH1 (BioGRID) [PMID 30425250]; HNRNPK (BioGRID) [PMID 22939629]; HNRNPL (BioGRID) [PMID 28611215, 31740976]; HNRNPM (BioGRID) [PMID 30425250]; HNRNPR (BioGRID) [PMID 30425250]; HNRNPU (BioGRID) [PMID 30425250]; HP1BP3 (BioGRID) [PMID 30425250]; HPRT1 (BioGRID) [PMID 30425250]; HRNR (BioGRID) [PMID 31901637]; HSD17B12 (BioGRID) [PMID 30425250]; HSPA14 (BioGRID) [PMID 30425250]; HSPA1A (BioGRID) [PMID 32687490]; HSPA1B (BioGRID) [PMID 32687490]; HSPA2 (BioGRID) [PMID 35831314]; HSPA7 (BioGRID) [PMID 32687490]; HSPA8 (BioGRID) [PMID 31901637]; HSPB1 (BioGRID) [PMID 26344197]; HSPD1 (IntAct/BioGRID) [PMID 30021884]; HSPH1 (BioGRID) [PMID 30425250]; HTT (BioGRID) [PMID 24951540]; IARS1 (BioGRID) [PMID 30425250]; IDH2 (BioGRID) [PMID 30425250]; IGF2BP1 (BioGRID) [PMID 30425250].
USP14 interacts with IGF2BP3 (BioGRID) [PMID 30425250]; IL6 (BioGRID) [PMID 35549778]; ILF3 (BioGRID) [PMID 30425250]; IMPDH2 (BioGRID) [PMID 30425250]; IQGAP1 (BioGRID) [PMID 30425250]; IRS4 (BioGRID) [PMID 30425250]; ISG15 (BioGRID) [PMID 35962463]; ITPA (BioGRID) [PMID 30425250]; KDM4A (BioGRID) [PMID 34759344]; KDR (BioGRID) [PMID 32908134]; KIF15 (BioGRID) [PMID 33277366]; KPNA2 (BioGRID) [PMID 30425250]; LARS1 (BioGRID) [PMID 30425250]; LDHA (BioGRID) [PMID 30425250]; LDHB (BioGRID) [PMID 30425250]; LIMA1 (BioGRID) [PMID 30425250]; LMBR1L (BioGRID) [PMID 31073040]; LMNA (BioGRID) [PMID 30425250]; LMNB2 (BioGRID) [PMID 30425250]; LRCH2 (BioGRID) [PMID 30425250]; LRRFIP1 (BioGRID) [PMID 30425250]; LUC7L2 (BioGRID) [PMID 30425250]; LYN (BioGRID) [PMID 30425250]; MACF1 (BioGRID) [PMID 33737492]; MACROH2A1 (BioGRID) [PMID 30425250].
USP14 interacts with MAP1B (BioGRID) [PMID 30425250]; MAP1LC3B (BioGRID) [PMID 29995557]; MAP4 (BioGRID) [PMID 30425250]; MAPK8 (BioGRID) [PMID 36693850]; MAPT (IntAct) [PMID 35063084]; MARS1 (BioGRID) [PMID 30425250]; MCAT (BioGRID) [PMID 30425250]; MDC1 (BioGRID) [PMID 31740976]; MDM2 (BioGRID) [PMID 33061808]; MFGE8 (BioGRID) [PMID 36596780]; MPRIP (BioGRID) [PMID 30425250]; MRE11 (BioGRID) [PMID 30425250]; MRPS28 (BioGRID) [PMID 30425250]; MTCH2 (BioGRID) [PMID 30425250]; MTDH (BioGRID) [PMID 30425250]; MTHFD1 (BioGRID) [PMID 30425250]; MYC (BioGRID) [PMID 29467282]; MYH14 (BioGRID) [PMID 30425250]; MYH9 (BioGRID) [PMID 30425250]; MYO18A (BioGRID) [PMID 30425250]; MYO1B (BioGRID) [PMID 30425250]; MYO5A (BioGRID) [PMID 30425250]; MYO6 (BioGRID) [PMID 30425250]; NAA40 (BioGRID) [PMID 33916271]; NACA (BioGRID) [PMID 30425250].
USP14 interacts with NAP1L1 (BioGRID) [PMID 30425250]; NAPRT (BioGRID) [PMID 26344197]; NARS1 (BioGRID) [PMID 30425250]; NCF1 (IntAct/BioGRID) [PMID 30833792]; NDRG1 (BioGRID) [PMID 26344197]; NFKBIA (BioGRID) [PMID 33762162]; NISCH (BioGRID) [PMID 30425250]; NME1 (BioGRID) [PMID 30425250]; NMT1 (BioGRID) [PMID 30425250]; NOL10 (BioGRID) [PMID 30425250]; NPEPPS (BioGRID) [PMID 30425250]; NTRK1 (BioGRID) [PMID 25921289]; NUCKS1 (BioGRID) [PMID 30425250]; NUP160 (BioGRID) [PMID 30425250]; NXF1 (BioGRID) [PMID 22658674]; OBSCN (BioGRID) [PMID 30425250]; OGT (BioGRID) [PMID 32994395]; PA2G4 (BioGRID) [PMID 30425250]; PAAF1 (BioGRID) [PMID 30425250]; PACSIN1 (IntAct) [PMID 31413325]; PALS1 (BioGRID) [PMID 30425250]; PARP1 (BioGRID) [PMID 30425250, 34085162, 35013556]; PATJ (BioGRID) [PMID 30425250]; PDHB (BioGRID) [PMID 30425250]; PELO (BioGRID) [PMID 30425250].
USP14 interacts with PFAS (BioGRID) [PMID 22939629]; PFDN2 (BioGRID) [PMID 30425250]; PFN1 (BioGRID) [PMID 36160709]; PHF14 (BioGRID) [PMID 30425250]; PLEKHA4 (BioGRID) [PMID 31091453]; PLS3 (BioGRID) [PMID 30425250]; POTEI (BioGRID) [PMID 30425250]; PPP1CA (BioGRID) [PMID 30425250]; PPP1CC (BioGRID) [PMID 30425250]; PPP1R9B (BioGRID) [PMID 30425250]; PPP2R5B (BioGRID) [PMID 31901637]; PPP3CA (IntAct) [PMID 19896943]; PPP3R1 (IntAct) [PMID 19896943]; PRKDC (BioGRID) [PMID 30425250]; PRKN (BioGRID) [PMID 35256949]; PRPF8 (BioGRID) [PMID 30425250]; PRPS2 (BioGRID) [PMID 30425250]; PSIP1 (BioGRID) [PMID 30425250]; PSMA1 (BioGRID) [PMID 30425250, 31901637]; PSMA2 (BioGRID) [PMID 19193609, 30425250, 31901637]; PSMA3 (BioGRID) [PMID 22079093, 30425250, 31901637]; PSMA4 (BioGRID) [PMID 29581427, 30425250]; PSMA5 (BioGRID) [PMID 30425250, 31901637]; PSMA6 (IntAct/BioGRID) [PMID 19615732, 30425250, 31740976, 31901637]; PSMA7 (BioGRID) [PMID 30425250, 31901637].
USP14 interacts with PSMB1 (BioGRID) [PMID 29581427, 30425250, 31740976, 31901637]; PSMB2 (BioGRID) [PMID 30425250, 32723828]; PSMB3 (BioGRID) [PMID 30425250]; PSMB4 (BioGRID) [PMID 30425250]; PSMB5 (IntAct/BioGRID) [PMID 19615732, 30425250, 31740976, 31901637]; PSMB6 (BioGRID) [PMID 30425250, 31901637]; PSMB7 (BioGRID) [PMID 30425250, 31901637]; PSMC1 (IntAct/BioGRID) [PMID 19615732, 26496610, 30425250, 31740976, 31901637]; PSMC2 (IntAct/BioGRID) [PMID 19615732, 30425250, 31901637, 35271311]; PSMC3 (IntAct/BioGRID) [PMID 19615732, 22939629, 26344197, 30425250, 31740976, 31901637 and 1 more]; PSMC4 (IntAct/BioGRID) [PMID 19615732, 22939629, 30425250, 31740976, 31901637, 35271311]; PSMC5 (IntAct/BioGRID) [PMID 17646385, 19615732, 26344197, 30425250, 31901637]; PSMC6 (IntAct/BioGRID) [PMID 19615732, 22939629, 26344197, 30425250, 31740976, 31901637]; PSMD1 (IntAct/BioGRID) [PMID 19615732, 26344197, 29581427, 30425250, 31740976, 31901637]; PSMD10 (IntAct/BioGRID) [PMID 19615732, 30425250, 31740976]; PSMD11 (IntAct/BioGRID) [PMID 19615732, 26344197, 30425250, 31740976, 31901637, 35271311]; PSMD12 (IntAct/BioGRID) [PMID 19615732, 22939629, 26344197, 30425250, 31901637, 35271311]; PSMD13 (IntAct/BioGRID) [PMID 19615732, 22939629, 26344197, 30425250, 31740976]; PSMD14 (IntAct/BioGRID) [PMID 19615732, 22939629, 26344197, 27428775, 30425250, 30745168 and 2 more]; PSMD2 (IntAct/BioGRID) [PMID 19615732, 24951540, 28539385, 29581427, 29777785, 30425250 and 3 more]; PSMD3 (IntAct/BioGRID) [PMID 19615732, 29581427, 30425250, 31740976, 31901637, 35271311]; PSMD4 (IntAct/BioGRID) [PMID 19349277, 19615732, 27114451, 30425250, 31740976, 31901637]; PSMD5 (BioGRID) [PMID 30425250, 31901637]; PSMD6 (IntAct/BioGRID) [PMID 19615732, 30425250, 35271311]; PSMD7 (IntAct/BioGRID) [PMID 19615732, 22939629, 26344197, 29581427, 30425250, 31740976].
USP14 interacts with PSMD8 (IntAct/BioGRID) [PMID 19615732, 30425250, 31901637]; QARS1 (BioGRID) [PMID 30425250]; RAB10 (BioGRID) [PMID 30425250]; RAD23A (BioGRID) [PMID 19013454]; RAD23B (BioGRID) [PMID 27114451]; RADX (BioGRID) [PMID 30425250]; RAI14 (BioGRID) [PMID 30425250]; RALA (BioGRID) [PMID 30425250]; RALY (BioGRID) [PMID 30425250]; RAN (BioGRID) [PMID 30425250]; RAP1GDS1 (BioGRID) [PMID 22863883]; RARS1 (BioGRID) [PMID 30425250]; RBM14 (BioGRID) [PMID 30425250]; RBM3 (BioGRID) [PMID 30425250]; RBMXL2 (BioGRID) [PMID 30425250]; RGPD4 (BioGRID) [PMID 30425250]; RGPD5 (IntAct/BioGRID) [PMID 19615732]; RGPD6 (IntAct/BioGRID) [PMID 19615732]; RIF1 (BioGRID) [PMID 31740976]; RIGI (BioGRID) [PMID 30466171]; RNF11 (BioGRID) [PMID 23751493]; RNF168 (BioGRID) [PMID 29995557]; RPL11 (BioGRID) [PMID 30425250]; RPL12 (BioGRID) [PMID 30425250]; RPL13A (BioGRID) [PMID 30425250].
USP14 interacts with RPL17 (BioGRID) [PMID 30425250]; RPL18 (BioGRID) [PMID 30425250]; RPL22 (BioGRID) [PMID 30425250]; RPL23 (BioGRID) [PMID 22863883]; RPL24 (BioGRID) [PMID 30425250]; RPL27A (BioGRID) [PMID 30425250]; RPL30 (BioGRID) [PMID 22863883]; RPL34 (BioGRID) [PMID 30425250]; RPL35 (BioGRID) [PMID 30425250]; RPL36 (BioGRID) [PMID 30425250]; RPL4 (BioGRID) [PMID 30425250]; RPL5 (BioGRID) [PMID 30425250]; RPL6 (BioGRID) [PMID 30425250]; RPLP1 (BioGRID) [PMID 30425250]; RPLP2 (BioGRID) [PMID 30425250]; RPS10 (BioGRID) [PMID 30425250]; RPS14 (BioGRID) [PMID 30425250]; RPS18 (BioGRID) [PMID 30425250]; RPS20 (BioGRID) [PMID 30425250]; RPS23 (BioGRID) [PMID 30425250]; RPS24 (BioGRID) [PMID 30425250]; RPS25 (BioGRID) [PMID 30425250]; RPS27A (BIND/BioGRID) [PMID 31901637]; RPS3 (BioGRID) [PMID 30425250]; RPS4X (BioGRID) [PMID 30425250].
USP14 interacts with RPS9 (BioGRID) [PMID 30425250]; RRBP1 (BioGRID) [PMID 30425250]; RRP15 (BioGRID) [PMID 30425250]; RRP1B (BioGRID) [PMID 30425250]; SAR1B (BioGRID) [PMID 35271311]; SEM1 (IntAct/BioGRID) [PMID 24811749, 28396413, 35271311]; SF3A3 (BioGRID) [PMID 30425250]; SFI1 (BioGRID) [PMID 31197030]; SFPQ (BioGRID) [PMID 30425250]; SGTA (BioGRID) [PMID 35895711]; SH3BGRL2 (BioGRID) [PMID 30425250]; SH3GLB1 (BioGRID) [PMID 26344197]; SKP2 (BioGRID) [PMID 35648318]; SLC25A11 (BioGRID) [PMID 30425250]; SMCHD1 (BioGRID) [PMID 30425250]; SNAP23 (BioGRID) [PMID 30425250]; SNRNP200 (BioGRID) [PMID 30425250]; SNRNP40 (BioGRID) [PMID 30425250]; SPAG5 (BioGRID) [PMID 31957155]; SPAG5-AS1 (BioGRID) [PMID 31957155]; SPECC1L (BioGRID) [PMID 30425250]; SPG11 (IntAct); SPTAN1 (BioGRID) [PMID 30425250]; SPTBN1 (BioGRID) [PMID 30425250]; SPTBN2 (BioGRID) [PMID 30425250].
USP14 interacts with SQSTM1 (BioGRID) [PMID 29995557, 32292717]; SRP72 (BioGRID) [PMID 30425250]; SRPRB (IntAct/BioGRID) [PMID 19615732]; SRRM1 (BioGRID) [PMID 30425250]; SRSF3 (BioGRID) [PMID 30425250]; SRSF4 (BioGRID) [PMID 30425250]; SRSF7 (BioGRID) [PMID 30425250]; SSRP1 (BioGRID) [PMID 30425250]; SUPT16H (BioGRID) [PMID 30425250]; SVIL (BioGRID) [PMID 30425250]; SYNCRIP (BioGRID) [PMID 30425250]; TAB2 (BioGRID) [PMID 29326710]; TAF15 (BioGRID) [PMID 30425250]; TAFAZZIN (BioGRID) [PMID 35906484]; TAGLN (IntAct) [PMID 32774160]; TBL3 (BioGRID) [PMID 30425250]; TFAM (BioGRID) [PMID 30425250]; TGFBR1 (BioGRID) [PMID 33762162]; TMEM33 (BioGRID) [PMID 30425250]; TMOD1 (BioGRID) [PMID 30425250]; TMOD3 (BioGRID) [PMID 30425250]; TMPO (BioGRID) [PMID 30425250]; TNKS1BP1 (BioGRID) [PMID 30425250]; TOLLIP (BioGRID) [PMID 30425250]; TOM1 (BioGRID) [PMID 30425250].
USP14 interacts with TOP1 (BioGRID) [PMID 30425250]; TPM4 (BioGRID) [PMID 30425250]; TPT1 (BioGRID) [PMID 28846114]; TRAF6 (BioGRID) [PMID 29326710, 32820146]; TRIM11 (BioGRID) [PMID 29581427]; TRIM14 (BioGRID) [PMID 29053956]; TRIM25 (BioGRID) [PMID 29117863]; TRIM28 (BioGRID) [PMID 29581427]; TRIM67 (BioGRID) [PMID 36215168]; TRIP13 (BioGRID) [PMID 30425250]; TRMT10C (BioGRID) [PMID 30425250]; TUBAL3 (BioGRID) [PMID 30425250]; TUBB2A (BioGRID) [PMID 30425250]; TUBB2B (BioGRID) [PMID 30425250]; TUBB3 (BioGRID) [PMID 30425250]; TUBB4B (BioGRID) [PMID 30425250]; TWF1 (BioGRID) [PMID 30425250]; TXN (BioGRID) [PMID 31740976]; TXNL1 (IntAct/BioGRID) [PMID 19615732, 30425250]; U2AF2 (BioGRID) [PMID 30425250]; U2SURP (BioGRID) [PMID 30425250]; UBA1 (BioGRID) [PMID 30425250]; UBB (BioGRID) [PMID 30425250]; UBC (BioGRID) [PMID 23287719, 23801757, 27066941, 28190767, 29576527, 33141564 and 2 more]; UBE2M (BioGRID) [PMID 28581483].
USP14 interacts with UBE2N (BioGRID) [PMID 22939629, 31740976]; UBE2V2 (IntAct) [PMID 19549727]; UBE3A (IntAct/BioGRID) [PMID 22939629, 29426014]; UCHL5 (IntAct/BioGRID) [PMID 19490896, 19615732, 34761751]; UHRF1 (BioGRID) [PMID 30425250]; UNC45A (BioGRID) [PMID 22939629]; UNK (BioGRID) [PMID 25737280]; USP15 (BioGRID) [PMID 22626734, 29581427, 30425250, 31740976]; USP21 (BioGRID) [PMID 22626734]; USP28 (BioGRID) [PMID 22626734]; USP7 (IntAct/BioGRID) [PMID 19615732]; UTP14A (BioGRID) [PMID 30425250]; VCP (BioGRID) [PMID 29540532, 31740976, 35562734]; VDAC3 (BioGRID) [PMID 30425250]; VIM (BioGRID) [PMID 27448976, 31272261]; VPS37B (BioGRID) [PMID 22939629]; VRK1 (BioGRID) [PMID 30425250]; WDR1 (BioGRID) [PMID 30425250]; WDR12 (BioGRID) [PMID 22939629]; WDR82 (BioGRID) [PMID 30425250]; XPO1 (BioGRID) [PMID 22939629, 31740976]; XPO7 (BioGRID) [PMID 22939629, 26344197]; XRCC5 (BioGRID) [PMID 31740976]; XRCC6 (BioGRID) [PMID 30425250, 30585729, 31740976]; YAP1 (BioGRID) [PMID 27684187].
USP14 interacts with YBX3 (BioGRID) [PMID 30425250]; YTHDF2 (BioGRID) [PMID 30425250]; ZC3HAV1 (BioGRID) [PMID 30425250]; ZMYM3 (BioGRID) [PMID 30425250]; ZRANB1 (BioGRID) [PMID 35944360].